Organism: Homo sapiens
Source: Enrichr library DepMap WG CRISPR Screens Sanger CellLines 2019
Set type: genes whose CRISPR knockout reduces the fitness of a cancer cell line
Resource: https://depmap.org/

Genes (164):
ZC3H18, USP8, PPIE, FAM50A, PNISR, CDK2, CPSF4, INO80B, ITGAV, PZP, GPX4, FAR2, UBE2N, GOLT1B, KRT83, PTMA, RCOR1, FOXK1, DDX11, ZNF705G, NOP9, CYP39A1, RNF168, TRIM49, HSP90AA1,
RPN1, PTK2, PREPL, PLA2G10, RANBP1, MED26, COG1, PLEKHF2, OOSP2, ZNF236, NBAS, UNC50, PPIL1, SRP72, YY1, ARPC2, ZC3H13, HNRNPA1L2, ITGB5, KLRC2, CYFIP1, YWHAE, C12orf75, SUGT1, EIF4G2,
TCERG1, DNMT1, BUD13, CCDC174, EXOC5, COX20, YPEL5, CD86, GML, PAF1, PSMD8, CSN1S1, UGT1A7, KDM2A, CSTF1, ZNF143, AUP1, SCGB1D1, GPATCH1, MYH9, SKP2, NMS, FERMT2, CKAP2, ACTR3,
CCNYL1, LLPH, EXTL3, VRK1, NEK2, H2AB1, SFSWAP, OSBP, ZMAT2, XYLT2, XRN1, GGNBP2, CSDE1, BTF3, RPP25L, ACR, MT2A, PRKRA, UBC, EEF2KMT, PAN3, RRP36, NFYB, VNN2, ARL1,
DIPK2A, CAMLG, KIFC1, IQCB1, UBE2S, UBA6, UBE2H, H2AC4, CCNB1IP1, MCL1, TIMM23, RGPD2, HIGD1A, HMGB3, USP7, CSPG4, ANKFY1, NHLRC2, GTF3C3, GTF3C4, MARCHF5, MED29, COX19, CETN3, ANGPTL5,
NAA25, INTS5, ADAR, NOL11, ARFRP1, TRAPPC13, CENPT, RNF4, SRF, ARID4B, RBL1, DEFB4A, LIMS4, RNF31, USP36, COG6, ASIC1, LRRC37A3, TRIM37, FAM133B, GTF2H2, ACTR1A, MAGEA2, ANXA3, POTEG,
CCNE1, ZNF404, LCE3D, NELFA, SMURF2, LUC7L2, NUMA1, RFPL4A, ZRSR2, TVP23C-CDRT4, NKAPD1, ACIN1, ARPC3, ZNF578

Gene set: SNB-75
